Organism: Danio rerio
Source: Gene Ontology annotations
Aspect: biological process
Evidence codes: IMP mutant phenotype

Genes annotated directly (2):
- ftcd (formimidoyltransferase cyclodeaminase): acts upstream of or within, IMP PMID:34941873
- tulp3 (TUB like protein 3): acts upstream of or within, IMP PMID:35397207

GO term: hepatocyte homeostasis
Any biological process involved in the maintenance of the steady-state number of hepatocytes within a population of cells. Hepatocytes are specialized epithelial cells of the liver that are organized into interconnected plates called lobules.
Identifier: GO:0036333
Parent terms: is a homeostasis of number of cells
